microRNA set: lipid binding
Species: Homo sapiens
Database: miEAA, miRPathDB GO Molecular function mature

microRNAs (5):
- hsa-miR-138-5p
- hsa-miR-19a-3p
- hsa-miR-4682
- hsa-miR-488-5p
- hsa-miR-6753-5p
